glucan endo-1,3-beta-D-glucosidase activity
Candida albicans SC5314, Gene Ontology annotations

Catalysis of the hydrolysis of (1->3)-beta-D-glucosidic linkages in (1->3)-beta-D-glucans.

Identifier: GO:0042973
Parent terms: is a beta-glucosidase activity
Aspect: molecular function
Evidence codes: IBA biological aspect of ancestor; IDA direct assay

Genes annotated directly (1):
- SUN41 (putative glucosidase): enables, IDA PMID:23508952

Genes annotated directly: enables, IBA (7):
ACF2, BGL2, CAALFM_C401220CA, ENG1, MP65, SCW11, SCW4
